IRF1-21803131-MONOCYTES-HUMAN
Homo sapiens, Harmonizome dataset ChEA Transcription Factor Binding Site Profiles

Study: PMID:21803131
Set type: transcription factor binding site profile
Association: gene-transcription factor binding site profile associations from low-throughput or high-throughput transcription factor functional studies
Measurement: association by data aggregation

Genes (330):
SPINK1, ZNF583, LYZL6, FCGR1CP, TP63, TBX1, LOC728752, TRIM34, RNF31, ID2B, PLS1, FAM111A, TAPBPL, NUB1, WDR49, MOB3C, CD274, NR4A3, DUSP4, CPA5, ZNFX1, TMTC1, GIMAP2, OR6A2, TRIM26,
SNORD44, ZBTB20, IFT74, TARDBP, APOL2, ABHD6, IL4I1, MPC2, IPCEF1, PHF3, SHOX, ECE1, PARP14, CPXCR1, LSG1, IL15, UGT1A10, WDR25, COPRS, DDX60, TCF7L2, SLC5A11, MIR30E, OGFR, APOBEC3F,
ARMC3, STRIP1, APOL6, ZSCAN31, ACTN1, AMOT, LOC728989, PSEN1, BATF, RCC2, MITF, GK2, TRIM5, ZNF493, IL12RB1, ZBP1, CNDP2, WARS1, USF1, IFIT3, KIAA1191, EDARADD, XPO6, ZNF462, INGX,
UGT1A8, VPS54, MOV10, DHX15, ERAP1, TRIM50, GJD3, INPP4A, OR5AK4P, LEUTX, LIMS2, FASTKD5, HNRNPH2, STON2, NRAP, MAPK10, TNFSF13B, B2M, ZNF484, PCGF5, TAB3, DTX3L, ISG15, APOBEC3G, IFNW1,
PLAAT4, RIIAD1, DGLUCY, ACSL5, TAP2, APOL1, PRRG4, CCNT1, LEF1, PSMB8, TMEM248, PARP4, AQP1, PARP10, HLA-H, NMI, MDGA1, TASOR2, IRF2, PDGFRB, RAPGEF2, ETS1, OAS3, IFI35, HTR3D,
ANKRD29, LPCAT4, LUZP4, TRIM21, UBOX5, AQP8, TLR3, HAVCR1, MIR203A, UBE2L6, IFIT2, TAP1, ANKEF1, MIR548K, PARP3, ZFP37, SCN11A, PCDH18, NLRC5, SNORD78, PRKD2, TRIM73, CD209, MIR942, E2F5,
APOL4, ECHS1, OR4S2, PYCARD, TBC1D32, EPSTI1, ACTR3BP2, OR56A3, HNRNPL, OAZ1, IL18BP, CAMK2G, ANTXR1, CRKL, SNORD79, CLCN4, MTUS1, CTSL3P, NOD1, CARINH, PGK1, C2CD2, ZNF566, ZEB2, TNS3,
CYLD, PRKY, UBA7, MAB21L2, CDC42SE2, H3C11, ACP2, CLASRP, MMAA, FGF1, FMR1, TMEM67, PRRC2C, POGLUT3, UMODL1, TRIM74, GBP1, RBCK1, LIPC, ZNF518A, SLC25A22, WLS, SEC16B, RBM41, TAAR5,
CYB561, MCM9, TNFRSF14, TAPBP, C9orf57, ZFAS1, ENTPD1, SERPINB7, PLAAT2, GPHRB, PSME2, CEACAM1, SDC2, MIR1282, MS4A3, SAMD9, GNA13, TAS2R10, TSC22D2, CSF2RA, KRTAP20-4, ESR2, FKBP6, SP110, RBM25,
DCN, GSDMD, MTMR14, ABCA12, FBXL16, CALHM6, MCMDC2, TIMP3, BRD7, CASP7, IFNL1, UTRN, AFF2, VWA3B, ATF5, MDK, FGFR4, PPM1E, DCAF6, PANX1, ENTREP3, IFIT1, P2RY12, ZFHX3, BTN3A3,
RHOJ, DHX58, TFAP2A, NR1H3, F5, MIR4278, SHQ1, ERAP2, APOBEC3B, PARP9, GSDMB, SEMA3E, NDUFC1, PRSS41, PLA2G2D, BST2, LINC00310, SULF1, DTNA, HHLA2, LOC541473, CNTN4, APOBEC3C, CMAHP, ECPAS,
SCAMP1, SOCS1, UBR1, GRIK5, PCNA, RNF139, CLVS1, LGI4, ABCC11, C21orf91, MCCC1, SP140L, L3MBTL4, OPTN, JDP2, NUP62, ZBTB32, PKIB, SLC13A1, TENM4, TRIM44, ARL9, LMO7, GLRX, SNORD12C,
GHITM, HBD, PSME1, FLI1, SLC15A3, NEDD1, LINC00477, KLRD1, SPHAR, HERC2P7, EEF2, HSDL2, C1QTNF7, FLT3LG, HIBADH, IKZF4, APOBEC3D, UGT1A9, OR2W3, TBC1D1, PAK3, OR7G3, TMEM140, NPHS2, PSMB9,
ACBD5, IFI44, TMEM174, BDNF, SNORD82
